Organism: Xenopus tropicalis
Source: Alliance of Genome Resources disease annotations
Evidence codes: IEA electronic annotation

Associated genes (1):
- ins (insulin): implicated via orthology, IEA based on INS (Hsa)

Further genes annotated to more specific terms (6):
- kcnj11 (potassium inwardly rectifying channel subfamily J member 11)
- LOC105945432 (oocyte zinc finger protein XlCOF7.1-like)
- LOC108644779 (oocyte zinc finger protein XlCOF7.1-like)
- LOC108645569 (gastrula zinc finger protein XlCGF53.1)
- LOC116407560 (zinc finger protein OZF-like)
- znf853 (zinc finger protein 853)

Disease: transient neonatal diabetes mellitus
A neonatal diabetes that is characterized by hyperglycemia during the neonatal period that remits during infancy but recurs in later life in most patients.
Identifier: DOID:0060334
Synonyms: DMTN; TNDM; TRANSITORY NEONATAL DIABETES MELLITUS
Parent terms: is a neonatal diabetes mellitus
Child terms with annotated genes: transient neonatal diabetes mellitus 3 (1); transient neonatal diabetes mellitus 1 (5)
